MLN-8054
Homo sapiens, DGIdb

Targets (27):
- ABL1 (ABL proto-oncogene 1, non-receptor tyrosine kinase): DTC
- AURKA (aurora kinase A): inhibitor; ChEMBL, DTC, GuideToPharmacology
- AURKB (aurora kinase B): inhibitor; DTC, GuideToPharmacology
- BLK (BLK proto-oncogene, Src family tyrosine kinase): DTC
- BTK (Bruton tyrosine kinase): DTC
- CHEK2 (checkpoint kinase 2): DTC
- CLK4 (CDC like kinase 4): DTC
- CSNK2A1 (casein kinase 2 alpha 1): DTC
- EGFR (epidermal growth factor receptor): DTC
- EPHA2 (EPH receptor A2): DTC
- FGFR1 (fibroblast growth factor receptor 1): DTC
- FGFR3 (fibroblast growth factor receptor 3): DTC
- FLT4 (fms related receptor tyrosine kinase 4): DTC
- GRK5 (G protein-coupled receptor kinase 5): DTC
- HCK (HCK proto-oncogene, Src family tyrosine kinase): DTC
- KDR (kinase insert domain receptor): DTC
- LCK (LCK proto-oncogene, Src family tyrosine kinase): DTC
- LYN (LYN proto-oncogene, Src family tyrosine kinase): DTC
- MELK (maternal embryonic leucine zipper kinase): DTC
- NTRK3 (neurotrophic receptor tyrosine kinase 3): DTC
- PAK1 (p21 (RAC1) activated kinase 1): DTC
- PDPK1 (3-phosphoinositide dependent protein kinase 1): DTC
- PLK3 (polo like kinase 3): DTC
- PTK2 (protein tyrosine kinase 2): DTC
- ROS1 (ROS proto-oncogene 1, receptor tyrosine kinase): DTC
- SRC (SRC proto-oncogene, non-receptor tyrosine kinase): DTC
- TYRO3 (TYRO3 protein tyrosine kinase): DTC
